# ZNF843 (zinc finger protein 843)

Organism: Homo sapiens
Source: ChEA3 tissue library, cervix
Content: genes co-expressed with the factor in samples of this tissue

Co-expressed genes (300):
SLC11A1, SLC7A7, RCSD1, PABIR3, SLC60A1, CALCRL, RPLP0P2, LAIR1, PCDHA5, LIMS1, ZNF567, MRPL57, ST18, PTPN2, TMEM266, E2F3P2, SP140L, WDR17, RP11-113I24.1, GTF2IRD2, ZNF20, ZNF793, ZC3H12D, ZNF713, TMEM130,
LIPT1, AC111200.2, TMEM106A, SNX22, SLC24A4, CCL5, SPN, TNFRSF9, VAV1, TRAPPC4, USHBP1, IGHVII-30-43, RPS6P20, CFAP97D1, TSLIG1, KCNA7, TBC1D27P, FTLP10, FAM221A, RP13-198D9.4, GPR85, PDCD6IPP2, DEMA1, DOCK8-AS1, CHST5,
FCN1, RAB21, RSPH3, SLC16A10, CLEC4E, IL7R, ZNF716, RPL3P4, TCF23, HAMP, IPO5P1, ZNHIT1, SLC4A8, RNFT1, ATG10, SENP7, SPINK9, ZNF430, PKNOX1, KCNG4, SDS, CCDC174, PCDHGA8, DLEC1, CLEC3A,
ABHD1, ZNF90, RP11-229P13.2, N4BP2L1, ATP6V0D2, PDGFA, SAMSN1, ZNF677, PKIB, TLR10, RP11-691N7.6, LAMTOR5, CCDC141, ZNF253, XKR9, ANKRD44, BCL2L14, DDX50P1, NSRP1, SAG, CD58, HNRNPA3P6, CYP1A2, AS3MT, PSTPIP1,
C8orf34, PAK3, AC073055.2, CD53, SOX11, ZNF490, RUBCN, UTP11, SENP2, PIK3R5, CYTIP, LYPD5, ZNF826P, RP11-586D19.1, MGAT4A, SVOP, CFAP107, FCAR, SCARF1, CDKAL1, USP9Y, DAND5, COXFA4L3, TSLIG3C, CD300E,
EVI2A, PRSS27, CLEC4D, CLEC12A, FPR3, DNAH9, RIT1, ATAD3C, WNT9B, ZNF554, NEUROD2, GAPDHP72, CD209, SERPINB9, LRRC57, PLAUR, AP006285.1, AP006285.2, INIP, PLA2G4C, BNIP3P37, PPM1K, C3AR1, TBXAS1, MR1,
SDC3, NPFFR1, ITIH5, CCL22, FAM151B, CD36, RUNX3, TNFSF14, RP11-382D8.5, CALCOCO2, C9orf85, ZBTB8B, AMD1P4, ZNF99, SIGLEC10, C2orf81, CLEC5A, SRP19, TIPE3, GSTT4, AC090498.1, LCP1, SELENOH, TYROBP, ITGAX,
CTSS, RP11-2I17.1, EREG, STAT4, ZNF726, ATP1A4, ZDHHC24, ST8SIA4, IGSF6, SPACA9, LPXN, PRR19, GTF2H5, BCDIN3D, GPR84, CCDC24, RPL36A-HNRNPH2, DZANK1, MITD1, AARD, PTPRC, LRRC69, FCER1G, HLA-DMA, KCNJ3,
RP11-314A20.1, DEPDC4, RASGRP3, NCF2, RPS20P22, MS4A7, RINL, DMC1, FERMT3, FAM177A1, RP11-58E21.1, CYP20A1, REXO1L1P, LAMTOR3, ACP3, CCDC30, SELENOK, NWD1, SH2D3A, RNF181, CD48, CNOT4, CTB-63M22.1, LMNTD1, GABRG3,
HLA-DRA, COX16, OLA1P2, RABGEF1, COX17, ATP1B2, RP2, ZNF829, EXOSC1, MAFF, AC069542.1, CYTH4, KCNJ2, COMMD6, AC017079.4, CCNB3P1, CTB-134H23.3, PDE4C, LY96, ENTPD1, ZPR1, SLC9A4, MMP12, HAVCR2, CD28,
HLA-DRB3, AIF1, DOCK8, ZNF724, AC091633.2, CD86, GK, IAH1, TLR2, CD47, SLA, SULT2A1, CMTM7, ZSCAN5A, USP8, GLB1L3, LYZ, TMBIM4, RP11-405L18.4, ARHGDIB, RP11-7F17.1, NPL, GLRX, CA5A, RP11-771F20.1,
RP5-1000K24.2, AQP9, MYL10, FBXO27, RASGRP4, PIK3AP1, TNFAIP6, SYT5, IFNGR1, TASL, CHURC1-FNTB, TREM1, TBCCD1, TFEC, MS4A6A, GPR132, RP11-346I3.2, PDCL3, ZNF439, RAMAC, RNASE6, CPPED1, RPL34, ZNF90P3, C6orf141
